3M syndrome
Homo sapiens, Orphanet rare diseases and associated genes

A rare primordial growth disorder characterized by low birth weight, reduced birth length, severe postnatal growth restriction, large head size, a spectrum of minor anomalies (including facial dysmorphism) and normal intelligence.

Identifier: ORPHA:2616
Parent terms: is a Slender bone dysplasia; is a Malformation syndrome with short stature; is a Multiple congenital anomalies/dysmorphic syndrome without intellectual disability; is a Genetic multiple congenital anomalies/dysmorphic syndrome without intellectual disability; is a Genetic malformation syndrome with short stature

Associated genes (3):
- CCDC8 (coiled-coil domain containing 8 subunit of 3M complex): disease-causing germline mutation(s), PMID:20301654 PMID:21737058
- CUL7 (cullin 7): disease-causing germline mutation(s), PMID:20301654
- OBSL1 (obscurin like cytoskeletal adaptor 1): disease-causing germline mutation(s), PMID:20301654
